Organism: Homo sapiens
Source: Harmonizome dataset GO Biological Process Annotations 2025
Set type: biological process
Association: gene-biological process associations from curated gene annotations
Measurement: association by literature curation

Genes (10):
- BLM (BLM RecQ like helicase)
- SLX4 (SLX4 structure-specific endonuclease subunit)
- XRCC3 (X-ray repair cross complementing 3)
- TERF2 (telomeric repeat binding factor 2)
- POT1 (protection of telomeres 1)
- RECQL4 (RecQ like helicase 4)
- SLX1A (structure-specific endonuclease subunit SLX1A)
- RTEL1 (regulator of telomere elongation helicase 1)
- TERF1 (telomeric repeat binding factor 1)
- WRN (WRN RecQ like helicase)

Set: telomeric loop disassembly
Link: http://amigo.geneontology.org/amigo/term/GO:0090657
